# RAB3GAP2

Organism: Homo sapiens
Source: miEAA, NPInter precursor

microRNAs (2):
- hsa-mir-421
- hsa-mir-196a-2
